PMC2277398__F1
Homo sapiens, Harmonizome dataset PFOCR Pathway Figure Associations 2024

MAP kinase pathway analysis of the meta-modes (Pathway Figure Optical Character Recognition, )

Study: PMC2277398
Link: https://pfocr.wikipathways.org/figures/PMC2277398__F1.html
Set type: pathway
Association: protein-pathway associations extracted from figures in published literature
Measurement: association by literature curation

Genes (10):
PAK1, TAB1, NEK6, DAO, TAB2, NLK, TRAF6, MAX, PAK2, MPI
